Organism: Saccharomyces cerevisiae
Source: YeastEnrichr library GO Biological Process 2018
Set type: genes annotated to a Gene Ontology biological process

Genes (27):
- BCK2 (Bck2p)
- CDC28 (cyclin-dependent serine/threonine-protein kinase CDC28)
- CDC34 (SCF E2 ubiquitin-protein ligase catalytic subunit CDC34)
- CDC4 (SCF ubiquitin ligase complex subunit CDC4)
- CDC53 (cullin CDC53)
- CDC6 (AAA family ATPase CDC6)
- CLB5 (B-type cyclin CLB5)
- CLB6 (B-type cyclin CLB6)
- GRR1 (SCF ubiquitin ligase complex subunit GRR1)
- HRT1 (SCF ubiquitin ligase complex subunit HRT1)
- MET30 (ubiquitin-binding SDF ubiquitin ligase complex subunit MET30)
- MSA1 (Msa1p)
- PPH21 (phosphoprotein phosphatase 2A catalytic subunit PPH21)
- PPH22 (phosphoprotein phosphatase 2A catalytic subunit PPH22)
- PTK2 (protein kinase PTK2)
- RRD1 (peptidylprolyl isomerase RRD1)
- SAP155 (Sap155p)
- SAP185 (Sap185p)
- SAP190 (Sap190p)
- SAP4 (Sap4p)
- SAT4 (serine/threonine protein kinase SAT4)
- SHS1 (septin SHS1)
- SIC1 (cyclin-dependent protein serine/threonine kinase inhibiting protein SIC1)
- SIT4 (type 2A-related serine/threonine-protein phosphatase SIT4)
- SKP1 (SCF ubiquitin ligase subunit SKP1)
- VHS1 (putative serine/threonine protein kinase VHS1)
- YRB1 (Ran GTPase-binding protein YRB1)

Set: cell cycle G1/S phase transition (GO:0044843)
